# PMC10138557-ijms-24-07165.nxml--A Down-Regulated

Organism: Homo sapiens
Source: Enrichr library Rummagene signatures
Set type: gene sets mined from supplementary tables of open-access papers
Resource: https://rummagene.com/

Labelled down (66):
ACTN1, ADD1, AGRN, AKR1A1, ALDOC, ANXA5, APP, ASRGL1, ATP1A1, BMP1, CALM3, CALU, CDH13, CFL1, CKB, CKM, COL5A2, COTL1, CS, CST3, CTSD, DBN1, DPYSL3, ENPP5, EPHA4,
FN1, GALC, GDI2, GNAO1, GOT2, HSP90B1, HSP90B2P, HSPA4L, HSPD1, ITIH2, LDHB, MARCKS, NES, NRDC, P4HB, PAWR, PDIA3, PEBP1, PGK1, PSMB1, PSMB3, PSMB5, PSMB7, PSMD3, PSMD6,
QSOX1, RPL10A, RPL14, RPS27A, RPSA, RPSA2, S100A6, SCRN1, SERPINC1, SERPINH1, SPARC, SPARCL1, SPTAN1, TPM1, TPM4, TUBB2A

Study: PMC10138557
